# PMC10869077__F9

Organism: Homo sapiens
Source: Harmonizome dataset PFOCR Pathway Figure Associations 2024
Set type: pathway
Association: protein-pathway associations extracted from figures in published literature
Measurement: association by literature curation

TNF signaling pathway (Pathway Figure Optical Character Recognition, )

Genes (58):
AKT1, ATF4, BAG4, BCL3, BIRC2, CASP3, CASP7, CCL2, CCL20, CEBPB, CFLAR, CHUK, CSF1, CSF2, CXCL2, CXCL6, CYLD, DAB2IP, DNM1L, FADD, FAS, FOS, ICAM1, IFNB1, IKBKB,
IL15, IL6, IRF1, ITCH, JAG1, JUN, JUNB, LIF, LTA, MLKL, MMP14, MMP3, MMP9, NFKB1, NFKBIA, NOD2, PGAM5, PIK3CA, PTGS2, RIPK1, RIPK3, SELE, SOCS3, TAB1, TNF,
TNFAIP3, TRADD, TRAF1, TRAF2, TRAF3, VCAM1, VEGFD, XIAP

Study: PMC10869077
Link: https://pfocr.wikipathways.org/figures/PMC10869077__F9.html
